ventral thoracic disc primordium
Drosophila melanogaster, Alliance of Genome Resources curated wild-type expression

Primordium of the embryo that will develop into a ventral thoracic (leg) disc.

Identifier: FBbt:00001657
Parent terms: is a imaginal disc primordium; part of embryonic thoracic segment; part of late extended germ band embryo
Child terms with annotated genes: ventral prothoracic disc primordium (1); ventral mesothoracic disc primordium (1); ventral metathoracic disc primordium (1)

Genes expressed here (10):
- Antp (Antennapedia): (embryonic stage, immunohistochemistry) PMID:15013806
- btd (buttonhead): (embryonic stage 13, in situ reporter) PMID:20585625; (embryonic stage 13, RNA in situ) PMID:20585625
- disco (disconnected): (embryonic stage 11, RNA in situ) PMID:12324960
- Dll (Distal-less): (embryonic stage 11, immunohistochemistry) PMID:10639143; (embryonic stage 11, immunohistochemistry) PMID:27058369; 4 more
- esg (escargot): (embryonic stage 15, immunohistochemistry) PMID:12710961
- Sp1 (Sp1): (embryonic stage 13, RNA in situ) PMID:20585625; (embryonic stage 13, RNA in situ) PMID:20353601
- ss (spineless): (embryonic stage 14, RNA in situ) PMID:9573046; (embryonic stage 9, RNA in situ) PMID:9573046; 9 more
- tgo (tango): (embryonic stage 15, RNA in situ) PMID:10433921
- Toll-7 (Toll-7): (embryonic stage 14, RNA in situ) PMID:12617819
- Wnt5 (Wnt oncogene analog 5): (embryonic stage 11, immunohistochemistry) PMID:7883074
